Organism: Homo sapiens
Source: miEAA, NPInter mature

microRNAs (24):
hsa-miR-491-3p, hsa-miR-199a-5p, hsa-miR-486-3p, hsa-miR-199b-5p, hsa-miR-146b-5p, hsa-miR-154-3p, hsa-miR-485-3p, hsa-miR-532-3p, hsa-miR-320c, hsa-miR-224-5p, hsa-miR-4306, hsa-miR-185-3p, hsa-miR-3129-5p, hsa-miR-1224-3p, hsa-miR-6884-5p, hsa-miR-146a-3p, hsa-miR-506-3p, hsa-miR-4429, hsa-miR-320b, hsa-miR-4644, hsa-miR-320d, hsa-miR-219a-5p, hsa-miR-409-5p, hsa-miR-7153-5p

microRNA set: NONHSAG053895
